Gene set: Daniloski et al. Cell CRISPR screen to positive hits
Species: Homo sapiens
Database: Enrichr library COVID-19 Related Gene Sets 2021
Set type: gene sets from coronavirus studies: infection signatures, host interactors and screen hits
Resource: https://maayanlab.cloud/covid19/

Genes (131):
ACAD10, ACE2, ACP5, ACSL3, ACTR2, ACTR3, ADAD2, AGAP3, AK6, AKT1S1, ARID1A, ARPC2, ARPC3, ARPC4, ARPC4-TTLL3, ATAD3C, ATL1, ATP6AP1, ATP6AP2, ATP6V0B, ATP6V0C, ATP6V0D1, ATP6V1A, ATP6V1B2, ATP6V1C1,
ATP6V1E1, ATP6V1G1, ATP6V1H, BECN1, BOC, CAPN7, CATSPERB, CCDC22, CCDC71L, CCDC77, CCDC93, CCZ1B, CENPV, CEP104, CIMAP1A, CIMIP2B, CLDN14, CNOT4, COMMD2, COMMD3, COMMD3-BMI1, COMMD4, CTSL, DEPDC1B, DPM3,
DSTYK, EIF4A3, EPHX3, ERMP1, FBXO27, FHL5, GFER, GOLPH3, HNRNPC, IL37, KCNIP2, KCTD3, KLC4, KLHL28, KRTAP9-6, LGALS1, LIN52, LOC388813, LPCAT2, MBD6, MCM3AP, MDFI, MRPL37, MRPS27, MRPS30,
NAT8, NBPF4, NBPF6, NECAP2, NELL1, NHERF2, NRAP, OR2T11, OR5D13, OTOS, PCID2, PIK3C3, PLXNB3, POLE2, POLR3A, PPID, PRMT7, RAB7A, RAET1G, RNF125, RPS19BP1, S1PR5, SAP30L, SCGB2B2, SEC22A,
SF1, SFN, SHMT1, SLC29A4, SLC35A2, SLC37A1, SLC39A10, SLTM, SMARCB1, SNX27, SOCS1, SPEN, SRD5A1, SRXN1, STX7, TBXAS1, THBD, TMED9, TMEM82, TNKS, TOR1AIP1, UBC, UVRAG, VMA12, VMA22,
VPS11, VPS26A, VPS29, VPS35, WDR81, WFDC9
